Organism: Homo sapiens
Source: miEAA, GO Annotations indirect mature

microRNAs (299):
hsa-let-7a-2-3p, hsa-let-7b-5p, hsa-let-7c-3p, hsa-let-7f-5p, hsa-let-7g-3p, hsa-miR-1-3p, hsa-miR-106a-3p, hsa-miR-106b-5p, hsa-miR-1193, hsa-miR-1207-5p, hsa-miR-1208, hsa-miR-122-5p, hsa-miR-1227-3p, hsa-miR-122b-3p, hsa-miR-1237-5p, hsa-miR-1245b-5p, hsa-miR-1246, hsa-miR-1250-3p, hsa-miR-1252-3p, hsa-miR-1253, hsa-miR-125a-3p, hsa-miR-1261, hsa-miR-1266-5p, hsa-miR-1276, hsa-miR-1279,
hsa-miR-129-5p, hsa-miR-1290, hsa-miR-1299, hsa-miR-1304-5p, hsa-miR-1305, hsa-miR-130a-3p, hsa-miR-130b-3p, hsa-miR-1324, hsa-miR-136-5p, hsa-miR-142-3p, hsa-miR-142-5p, hsa-miR-143-3p, hsa-miR-1468-3p, hsa-miR-155-5p, hsa-miR-17-5p, hsa-miR-1827, hsa-miR-185-5p, hsa-miR-188-3p, hsa-miR-18a-3p, hsa-miR-18a-5p, hsa-miR-18b-5p, hsa-miR-1909-3p, hsa-miR-1911-5p, hsa-miR-1914-3p, hsa-miR-1915-5p,
hsa-miR-196a-5p, hsa-miR-196b-5p, hsa-miR-1972, hsa-miR-199a-3p, hsa-miR-199b-3p, hsa-miR-19a-3p, hsa-miR-19a-5p, hsa-miR-19b-1-5p, hsa-miR-19b-2-5p, hsa-miR-19b-3p, hsa-miR-203a-3p, hsa-miR-205-5p, hsa-miR-206, hsa-miR-20a-5p, hsa-miR-20b-5p, hsa-miR-21-3p, hsa-miR-211-3p, hsa-miR-212-5p, hsa-miR-218-5p, hsa-miR-219b-5p, hsa-miR-27b-3p, hsa-miR-29a-3p, hsa-miR-29b-3p, hsa-miR-29c-3p, hsa-miR-301a-3p,
hsa-miR-301b-3p, hsa-miR-302c-5p, hsa-miR-3123, hsa-miR-3129-5p, hsa-miR-3136-5p, hsa-miR-3142, hsa-miR-3148, hsa-miR-3163, hsa-miR-3167, hsa-miR-3184-5p, hsa-miR-3185, hsa-miR-320a-3p, hsa-miR-320b, hsa-miR-324-3p, hsa-miR-331-3p, hsa-miR-335-5p, hsa-miR-340-5p, hsa-miR-3613-3p, hsa-miR-3616-3p, hsa-miR-3617-5p, hsa-miR-3622b-5p, hsa-miR-3659, hsa-miR-3664-3p, hsa-miR-3665, hsa-miR-3666,
hsa-miR-3680-3p, hsa-miR-369-3p, hsa-miR-374c-5p, hsa-miR-376a-3p, hsa-miR-376b-3p, hsa-miR-377-5p, hsa-miR-382-3p, hsa-miR-382-5p, hsa-miR-3925-5p, hsa-miR-3978, hsa-miR-423-5p, hsa-miR-425-3p, hsa-miR-4253, hsa-miR-4260, hsa-miR-4270, hsa-miR-4274, hsa-miR-4280, hsa-miR-4295, hsa-miR-4304, hsa-miR-4306, hsa-miR-4311, hsa-miR-432-3p, hsa-miR-432-5p, hsa-miR-4428, hsa-miR-4433a-3p,
hsa-miR-4439, hsa-miR-4441, hsa-miR-4453, hsa-miR-4488, hsa-miR-450b-5p, hsa-miR-4514, hsa-miR-4518, hsa-miR-4519, hsa-miR-4530, hsa-miR-4538, hsa-miR-454-3p, hsa-miR-4540, hsa-miR-4639-5p, hsa-miR-4642, hsa-miR-4644, hsa-miR-4649-5p, hsa-miR-4650-5p, hsa-miR-4659a-3p, hsa-miR-4659b-3p, hsa-miR-4662a-3p, hsa-miR-4668-5p, hsa-miR-4671-3p, hsa-miR-4678, hsa-miR-4688, hsa-miR-4692,
hsa-miR-4693-3p, hsa-miR-4696, hsa-miR-4697-5p, hsa-miR-4699-3p, hsa-miR-4709-3p, hsa-miR-4711-5p, hsa-miR-4729, hsa-miR-4733-3p, hsa-miR-4735-3p, hsa-miR-4736, hsa-miR-4742-3p, hsa-miR-4760-3p, hsa-miR-4763-3p, hsa-miR-4768-3p, hsa-miR-4770, hsa-miR-4773, hsa-miR-4777-5p, hsa-miR-4782-5p, hsa-miR-4783-5p, hsa-miR-4793-5p, hsa-miR-4802-3p, hsa-miR-486-3p, hsa-miR-490-5p, hsa-miR-493-3p, hsa-miR-493-5p,
hsa-miR-495-5p, hsa-miR-502-5p, hsa-miR-507, hsa-miR-510-5p, hsa-miR-511-3p, hsa-miR-516b-5p, hsa-miR-5187-5p, hsa-miR-518d-5p, hsa-miR-518e-5p, hsa-miR-518f-5p, hsa-miR-5192, hsa-miR-5194, hsa-miR-5196-3p, hsa-miR-5197-3p, hsa-miR-519a-5p, hsa-miR-519b-5p, hsa-miR-519c-5p, hsa-miR-519d-3p, hsa-miR-520c-5p, hsa-miR-520g-5p, hsa-miR-522-5p, hsa-miR-523-5p, hsa-miR-526a-5p, hsa-miR-532-3p, hsa-miR-539-5p,
hsa-miR-541-3p, hsa-miR-548a-3p, hsa-miR-548ag, hsa-miR-548ai, hsa-miR-548aj-5p, hsa-miR-548an, hsa-miR-548ar-3p, hsa-miR-548aw, hsa-miR-548az-3p, hsa-miR-548ba, hsa-miR-548c-3p, hsa-miR-548e-3p, hsa-miR-548f-3p, hsa-miR-548f-5p, hsa-miR-548g-5p, hsa-miR-548x-5p, hsa-miR-550b-2-5p, hsa-miR-557, hsa-miR-5580-3p, hsa-miR-5582-3p, hsa-miR-5589-3p, hsa-miR-5590-3p, hsa-miR-5590-5p, hsa-miR-564, hsa-miR-5682,
hsa-miR-5696, hsa-miR-570-3p, hsa-miR-570-5p, hsa-miR-5700, hsa-miR-5706, hsa-miR-579-3p, hsa-miR-583, hsa-miR-585-5p, hsa-miR-586, hsa-miR-589-3p, hsa-miR-595, hsa-miR-598-3p, hsa-miR-6073, hsa-miR-6077, hsa-miR-6079, hsa-miR-6088, hsa-miR-6124, hsa-miR-6128, hsa-miR-613, hsa-miR-615-3p, hsa-miR-619-3p, hsa-miR-625-5p, hsa-miR-634, hsa-miR-641, hsa-miR-648,
hsa-miR-6505-5p, hsa-miR-653-5p, hsa-miR-654-5p, hsa-miR-655-3p, hsa-miR-664a-3p, hsa-miR-664b-3p, hsa-miR-6721-5p, hsa-miR-6722-3p, hsa-miR-6728-5p, hsa-miR-6729-5p, hsa-miR-6734-5p, hsa-miR-6738-5p, hsa-miR-6743-5p, hsa-miR-6754-5p, hsa-miR-6755-5p, hsa-miR-6760-3p, hsa-miR-6765-5p, hsa-miR-6771-5p, hsa-miR-6786-3p, hsa-miR-6792-5p, hsa-miR-6795-5p, hsa-miR-6804-5p, hsa-miR-6808-5p, hsa-miR-6838-3p, hsa-miR-6841-3p,
hsa-miR-6846-5p, hsa-miR-6847-3p, hsa-miR-6848-5p, hsa-miR-6862-5p, hsa-miR-6867-5p, hsa-miR-6871-3p, hsa-miR-6873-5p, hsa-miR-6882-5p, hsa-miR-6887-5p, hsa-miR-6893-5p, hsa-miR-7-5p, hsa-miR-7112-3p, hsa-miR-7851-3p, hsa-miR-7856-5p, hsa-miR-8055, hsa-miR-875-3p, hsa-miR-876-5p, hsa-miR-888-3p, hsa-miR-890, hsa-miR-891b, hsa-miR-93-5p, hsa-miR-940, hsa-miR-943, hsa-miR-9500

microRNA set: adenylate cyclase activator activity (GO:0010856)
